# BRCA1-A complex (GO:0070531)

Organism: Homo sapiens
Source: miEAA, GO Annotations indirect mature

microRNAs (87):
hsa-miR-190a-3p, hsa-miR-4269, hsa-miR-26a-5p, hsa-miR-6501-3p, hsa-miR-550b-2-5p, hsa-miR-4652-3p, hsa-miR-6872-3p, hsa-miR-1304-3p, hsa-miR-3616-5p, hsa-miR-99b-3p, hsa-miR-208b-5p, hsa-miR-7162-5p, hsa-miR-192-5p, hsa-miR-661, hsa-miR-297, hsa-miR-4743-3p, hsa-miR-483-3p, hsa-miR-335-5p, hsa-miR-511-3p, hsa-miR-1277-5p, hsa-miR-4691-3p, hsa-miR-6843-3p, hsa-miR-6849-3p, hsa-miR-4635, hsa-miR-3184-3p,
hsa-miR-6867-5p, hsa-miR-6715b-5p, hsa-miR-516b-3p, hsa-miR-4742-5p, hsa-miR-16-5p, hsa-miR-500b-3p, hsa-miR-92a-3p, hsa-miR-4514, hsa-miR-3934-5p, hsa-miR-6802-3p, hsa-miR-484, hsa-miR-7977, hsa-miR-181a-5p, hsa-miR-215-5p, hsa-miR-3663-5p, hsa-miR-34a-5p, hsa-miR-550a-3-5p, hsa-miR-186-5p, hsa-miR-574-5p, hsa-miR-4760-3p, hsa-miR-3157-5p, hsa-miR-498-5p, hsa-miR-670-3p, hsa-miR-6807-5p, hsa-miR-212-3p,
hsa-miR-567, hsa-miR-2115-5p, hsa-miR-208a-5p, hsa-miR-4252, hsa-miR-4726-3p, hsa-miR-6848-3p, hsa-miR-1271-3p, hsa-miR-146a-5p, hsa-miR-1297, hsa-miR-7705, hsa-miR-24-3p, hsa-miR-4465, hsa-miR-6889-3p, hsa-miR-516a-3p, hsa-miR-21-5p, hsa-miR-4692, hsa-miR-552-3p, hsa-miR-26b-5p, hsa-miR-3116, hsa-miR-10b-5p, hsa-miR-596, hsa-miR-3942-3p, hsa-miR-610, hsa-miR-107, hsa-let-7b-5p,
hsa-miR-550a-5p, hsa-miR-125a-3p, hsa-miR-5011-5p, hsa-miR-124-3p, hsa-miR-193b-3p, hsa-miR-15a-5p, hsa-miR-182-5p, hsa-miR-20b-5p, hsa-miR-1264, hsa-miR-223-5p, hsa-miR-3121-5p, hsa-miR-573
